Organism: Homo sapiens
Source: Harmonizome dataset Pathway Commons Protein-Protein Interactions
Set type: interacting protein
Association: protein-protein associations from low-throughput or high-throughput protein-protein interaction data
Measurement: association by data aggregation

Genes (1962):
EPCAM, PFN1, DST, PSMD12, BCAR3, EXOC3, MED12L, PPP2R1B, USP15, ZYX, THRAP3, ILF3, HSP90B1, CARD9, GRK2, DMWD, IST1, GTPBP4, COPZ1, RPS15A, MYO15B, OPA1, STIP1, NECAP2, LGALS3BP,
KIFBP, KIF4A, P4HB, DDX39B, SRRM1, G3BP1, ATP2B4, TRMT2A, HARS1, RPS4Y1, UBE2S, VPS26A, EIF4E, NSF, ARHGAP8, HBA2, LRBA, SRI, NAP1L1, DYNC1LI1, MRE11, UNC45A, RPL8, PCMT1, DPF2,
FDFT1, EBNA1BP2, COPG1, CPSF3, ARF3, USP24, SNX5, HBZ, AKR1C1, ARPC4, EIF3L, RAE1, TP53, PICALM, SRP19, FKBP4, SEC61B, POLR2B, ATAD1, COPS7B, EEF1A2, CAPRIN1, PRPF40A, MRTO4, ANXA7,
RAB7A, GSTO1, SSR4, ETF1, S100A9, ACO2, LASP1, CSNK2B, TRIM25, CCT3, UBL4A, DHX30, NME2, CCAR1, RUVBL1, FUS, RBM45, GART, AKR7A2, ARGLU1, BLVRB, RPL29, HIP1, FAR1, SMG1,
EEA1, SF3B3, CDK5, SARS1, CBL, PDHB, INTS13, FNTB, MYO6, RPLP2, INTS6, SLC3A2, LUC7L2, APOBEC3C, MAP7, PTPN11, EIF4A2, STON2, ATP1A2, EIF5, SLC25A12, KRT9, NOP2, MSH6, ITSN2,
ATR, DIDO1, TMX1, EEF1B2, G3BP2, NUP37, CTNND1, ANAPC1, TUBB4B, ARF1, TNFRSF1B, PABPC4, SDHB, NHERF1, RAN, PDCD6, BRIX1, SPTBN1, HIRA, INTS12, RPS27, CHD4, YEATS4, PDCD5, FIS1,
TOP1, DPYSL2, GNAI3, RAVER1, PKM, OSBP, SF1, DDX5, CNOT10, STAT5B, CORO1B, API5, DIAPH1, RAB1A, ZNF568, NELFCD, SSBP1, YARS1, CHI3L1, TNFAIP2, PSMA7, OLA1, GPA33, TSGA10, HSPA5,
PAICS, UPF1, ANKHD1, NIPBL, IGHA1, NPM1, CSE1L, S100A7, RPA2, ITGAV, CTPS2, SCFD2, DTD1, PRPS2, NUP210, RPS21, P4HA2, RPL14, MARCKSL1, HSPD1, SHROOM3, NCLN, U2AF1, NADSYN1, SRSF6,
PRDX2, UBA5, SPEN, BUB1, HNRNPUL2, CAPG, YLPM1, AHCY, SLC25A6, FAF2, RPL15, TUBAL3, PKN2, EIF3F, PRKCD, AGPAT5, PIK3R2, APEX1, ANAPC2, MAX, ANXA2, VPS4A, PTPN23, RPS28, FHOD1,
ADNP, IRF3, TUBB2A, PPP2CA, DLAT, DDR1, SCO2, IMMT, SIK3, YWHAE, SMARCE1, LRRC8C, RBBP5, SCYL1, MAPK8, IPO5, RALA, PLS1, KRT15, BAG2, CLINT1, EIF4A1, ELF2, CNOT3, DOCK8,
MTREX, RRAS, TNK1, RPS14, SNAPIN, DSTN, RNF32-DT, ANXA6, SNUPN, PIN1, H2BC12L, CASP3, PPP1CA, PIGS, RPL7, DHCR7, IPO4, WRNIP1, UBR4, SDHA, LRRC1, PPP2R1A, HSPH1, GDI1, CARS1,
DSG1, VPS33B, TK1, PIP, BTAF1, VCP, AP3S1, ACP1, ATL3, CTNNB1, TBC1D4, IK, MRPL13, VPS36, GATAD2B, MCM3, RPS13, RBM4, SDF2, MCM2, PFKL, IPO8, TBL1XR1, FUBP1, SCCPDH,
EXOC7, YWHAB, PDZD8, BYSL, PCNA, SMARCAD1, MARK2, POLR1C, AK2, ATP1A1, IDS, TAF15, CDC23, PPA2, SNRPB2, DDX19A, MROH1, ACSL3, TOR1AIP1, EPPK1, LIMS2, SYK, CAND1, CAPN2, EHMT1,
STK24, RAB35, SRP72, ATP4A, ATP5F1B, SRP14, RPS8, CST4, CDC27, SRSF4, PLOD1, GANAB, XPO1, PABPC3, RPS20, USO1, AGPS, ORC2, PELP1, GSPT1, NRG1, PUF60, HUWE1, ZC3H15, PGAM1,
CDIPT, ATXN10, EPB41L2, CPSF2, PURA, HNRNPUL1, KNTC1, CBX3, COPB1, LMNA, SUMO1, SIRT7, TUBB1, ANKRD17, SNU13, EHD4, IKBKB, TNK2, NUCLEOLIN, PITPNB, ESYT2, CBS, STRN3, HNRNPA2B1, TARS1,
DBN1, GRK3, DDB1, EEF1G, COLGALT1, ACAT1, SMARCC1, ALDH2, MCC, IMPDH2, EIF2S2, FKBP1A, TRAFD1, SRSF1, TUBA1B, PKP3, RAB5A, SETX, PFDN2, RACK1, NIPSNAP1, RPL13, RHOT2, AFG2A, TRIP13,
ESD, RPS23, ANXA4, MORF4L2, DLST, PHB1, PKN1, BZW1, CDC5L, ATP2A3, PARVA, DPM1, ARRB1, CLIC5, TRAF6, UTP18, H2AZ2, RPN2, RPS16, HRNR, MED16, RPL5, ITPK1, ZNFX1, TUBB,
TRUB1, UBA52, SRP68, ARHGEF2, AP2A2, SERPINB1, ARL1, ADD3, MAGED1, LSM12, RAB11B, MYO18A, KRT73, SART1, GULP1, EIF3H, RANGAP1, VAMP8, PSMA1, RFC5, EIF2B1, LENG9, DMAP1, JUP, CDC16,
FANCI, KIF2C, DHCR24, AFG3L2, ABCF1, VPS33A, THOC1, ATP2B2, BRD4, PSMC2, MAP2K4, CTNNA1, GLMN, BTBD8, DDX3Y, HSD17B4, CDC73, RABL6, CANX, SND1, GAPDH, NCOR2, MYL6, TUBGCP3, DDX21,
RPS10, MARK1, ENAH, EIF2D, PDIA4, ACTN1, MBNL1, TMEM33, EFTUD2, CHERP, PTBP1, PLEC, COPS5, CDK9, TUBA3C, SNRPD1, SRPRA, SLC25A1, MCM7, PTPN9, HBG2, RBMX, U2SURP, CHD3, KRT1,
VTA1, POLR2E, VDAC2, PFAS, KRT2, RPS17, HSP90AA2P, SSR1, GRB2, DYNC1I2, EIF3B, COPS6, MED14, EZR, MFAP4, KCTD12, PNP, LDHB, SRSF9, CALM1, GOLGA2, EIF3A, WDR33, QARS, TUBA8,
MAPK14, NR2F6, HSPA1B, SFPQ, RPS6KA4, DDX17, EIF4G1, GALK1, INPPL1, HAT1, PIP4K2C, GPI, DNAAF5, NHP2, MYL12A, ITGA4, PIK3R4, RPL3, EDC4, AIMP1, DAB2, FER, HDAC1, CRYZ, NBN,
NQO2, GTF3C1, HAUS7, EXOC1, NME1, ELP1, PHF5A, AGO2, SMARCA4, TARDBP, ITGA6, SHOC2, XRCC6, KRT31, HK2, HIPK4, F7, WDR36, COG1, PRKAG2, TRIP12, CAP1, HELLS, GPS2, PSMA4,
CDC42BPB, HDHD5, MYH10, HSPA9, CELF2, CORO1C, ULK3, ACSM3, CUL4A, RPSA, TPX2, CALML5, FARSB, MINPP1, GABARAPL2, GNAS, MVP, RAB5C, YWHAZ, RUVBL2, BID, PRKCA, TLCD3A, SACK1H, HNRNPDL,
RPS19, PI4KA, SNRNP40, CTTN, NAT1, ATP6V1B2, NSUN5, B3GAT3, PRKDC, PPA1, NFKB2, STAT3, TNIK, NCKAP1L, CDK2, UTRN, RSU1, SGPL1, RCC1, YY1, SHMT2, VPS35, IGF2BP2, RALB, IQGAP2,
GNAI2, MYL1, NUP155, GBE1, PFKFB2, DDX1, CPSF6, APEH, RIOK1, CLTA, PRKAA2, CUL3, POT1, HLA-B, ATP5ME, HBE1, SEH1L, SLC25A3, NAP1L4, RRM1, AP2B1, PRKACB, MTHFD1, LARP1, RPS11,
EIF4A3, STOM, RFC3, ITGB2, XPO4, IDH1, NAPA, PUS1, HK1, SFXN2, CPT1A, EIF2S3, PARD3, GNA12, GET3, PTBP3, KYNU, ARFIP1, PSMD11, SHC1, DDX6, PRDX3, TPM3, FANCD2, ERCC6L,
UGDH, RPS9, TAF5L, TPD52, TXN, KLB, RFX5, ST13, ASAH1, RPS6KA3, C11orf58, SNRNP70, SMARCA5, RCC2, ST13P4, MSH2, GDI2, KDM1A, SORBS1, TNPO1, NR2C2, SERPINB6, HBS1L, COPS7A, DCPH1,
RBM14, IQGAP1, H2BC3, SSB, HSP90AB4P, PRPF4, TSG101, VPS53, CWC15, ACTA1, PRPF3, SNX12, MYO1D, PRKAR2A, ANXA11, ZNF326, AKAP8L, HNRNPA1, MACROD1, EIF3E, IGF2R, SEC63, MSH5, H1-5, ALAD,
ABCD1, HEBP2, UCK2, PRDX1, HNRNPH2, DEPDC7, CLN6, RPS3, ACOT8, SLC25A13, SCP2, VCAM1, NSDHL, TGM2, RPS6KB2, SET, COPS3, RPS26, RPL28, STAG1, DDX42, KIF5B, TSPAN8, DAZAP1, ARHGEF7,
EPB41, SCYL2, STK3, KRT77, BCAS2, CLTCL1, PPIB, TMPO, VKORC1, DPM3, CPSF4, FBXO6, NPEPPS, SYNCRIP, EXOC4, TIMM50, RAB11A, CNN2, PSMC5, ARAP1, CLIC2, NUDT4, FERMT3, PSMC1, EEF1A1,
ROCK2, TIAL1, CCT6A, CDC20, TFRC, ALB, CAMKK2, CLGN, GARS1, NSUN2, NELFB, GSTK1, ATP5F1C, HNRNPH3, TTC39B, CPSF1, FASTKD5, TOP2A, SNRPD2, CD81, ACTG1, COXFA4, CKAP4, PKLR, RPL23A,
DHX29, COPE, SARS2, MYH9, DNM1, FYTTD1, EIF4H, NDUFV2, ITGB4, CFL1, HLA-H, RSL1D1, SSUH2, DLD, RAD18, AFDN, ELMO1, DIS3, KHSRP, SFXN1, NUP188, SUB1, SREK1, TBK1, BMP2K,
ERAP1, CYFIP2, NOP58, CCT8, DNAJB1, PLCB3, PLA2G4A, TUBGCP2, EIF2B2, PDS5A, RAB5B, BPNT1, PSMD14, CAPNS1, LRRC40, PSMD13, DDX18, USP10, HNRNPL, GPRC5A, DYNLL1, ILKAP, BAG6, SLC25A24, PRKAG1,
ATP2B1, AKT1, COG4, GTF3C5, RBBP7, WBP4, STX4, CSNK2A1, SPG7, KRT6B, MATR3, ACTN4, PSMA2, LANCL1, TAOK1, KIF21A, GTF2B, STAB1, MDN1, WIPI2, ILF2, NONO, RPL31, UMPS, TUBA1A,
SMCHD1, KRT6A, H2AC1, BABAM1, EEF2, HLA-A, POTEE, HSP90AB2P, TNPO2, RHEB, VIM, MRPS23, RTCB, LPCAT1, CNBP, SEC61A1, TRIM21, SERBP1, EGFR, MAPKAPK5, GEMIN5, PRKCB, ZC3HC1, RALY, KNL1,
NDUFS3, ALDH1B1, AHNAK, ERC1, SLC25A11, PRXL2A, PBRM1, MAGEE2, CCT5, GALE, MRPS6, AP1B1, STXBP3, TP53I3, KIF2A, FAU, MAPK4, MDH2, RPS7, MYO1F, H4C6, MIF, REPS1, HACD3, ATP2B3,
ERCC1, ACD, PNN, ETV6, UBC, RPL17, ATIC, BRD8, ACSL5, YBX3, RFX1, TCERG1, PSMB5, MLH1, PPP2R2A, DNAJC10, SCAMP3, MEMO1, EPN1, SNRPD3, PDXK, DNMT1, CDKN2A, SEC31A, LDLRAP1,
TOMM34, PNKD, FKBP8, DRG1, MRPS27, TRMT1L, TMEM109, SNX2, PPFIA1, GNAL, EFHD2, CCDC22, PCBP2, ARHGDIB, DDX23, LAP3, SFI1, ITGB1, LMO7, IDH2, ARF5, OFD1, RCOR1, KLC1, RPA1,
ACOT13, EXOC2, DAGLB, TRRAP, ACTR1B, ACTB, COPS4, KIDINS220, PPID, GFPT1, AGRN, SART3, LRRK2, VRK1, RRBP1, IGF2BP3, STK4, HDAC2, CNOT9, VASP, ARPC3, PDIA6, TUBB8, PSMD7, PRR4,
PDCD6IP, NOP56, CEP55, GNAT3, GNPAT, SLC25A5, SRSF7, CCT2, POLR2C, MORF4L1, GCN1, CDH1, DHX15, PCBP1, ENO1, SUPT5H, DDOST, NDUFB4, SPTAN1, NDUFS1, EIPR1, HADHB, EIF3C, PLK1, NIBAN1,
TRAP1, USP48, MRPL43, GATAD2A, NDUFS2, KMT5C, SQOR, SIN3A, ECT2, ANLN, ACLY, PPIL1, HLTF, RBM3, BABAM2, COQ8A, RING1, COPS8, RAB10, H1-4, TMED10, RNF17, PFKM, ILK, AIMP2,
ERGIC3, MTA3, VARS1, EIF4G3, DNAJA1, MED4, PAFAH1B3, POGZ, ATP5PO, TMOD3, POLR2A, PAXIP1, DDX3X, ARF6, CUL1, RAB6A, DIAPH3, FLNB, PSMD6, XPO7, ARAF, HMGB1, SERPINB12, PRPF8, DIMT1,
ADAMTSL4, CTPS1, SRP54, PIM1, AURKA, ERLIN2, H2BC13, ACTA2, COL8A1, WDR5, EIF2B4, SRSF11, MARK4, SMARCD1, SF3A1, MELK, UCHL5, DNM2, RPS2, CAPZA1, ARL2, PMVK, ATG7, CLNS1A, RO60,
HSPA1L, ALYREF, CCNT1, RPLP0, USP12, OTUB1, NUF2, VDAC1, WAPL, LGALS3, SCRIB, COPA, GLRX3, EIF3D, PYGB, C1QBP, ALDOA, LAS1L, CLTB, METTL13, ECPAS, DHX16, GTF3C2, MLKL, RPL19,
ACOX1, UBN1, DNM3, PLIN3, MYH14, UBE2O, PGK1, AGR2, TWF1, AURKB, VPS52, PSMB2, SENP3, BCLAF1, HYOU1, HIC2, PSMC3, GNAO1, SAMHD1, RPL10A, ACTBL2, MARCKS, SNRPA, LMAN2, MAP3K11,
MYL6B, MED12, H3-4, SMC1A, PRCC, CAD, GSDME, TBC1D15, RPS24, FTSJ1, MBD3, RNF130, SMC4, PLEK2, CHD1L, CNOT12, CAMK2D, KHDRBS1, SLFN5, RB1CC1, TECR, CNP, LRWD1, YWHAH, ARHGAP1,
SMARCC2, CDK3, PSMG2, TTN, PRKAB2, WDR48, IPO7, MARS1, BROX, WDR1, ACBD5, RPS5, RPL27A, ATP1A3, RPS6, VSNL1, TTLL12, IDH3A, PPM1D, HBB, TALDO1, YBX1, RPL26, CYRIA, KRT13,
DCTN1, WDR6, DSP, EPS8L2, CIRBP, MOGS, GSK3B, SYMPK, TOX4, OPLAH, CSK, XPO6, PARP1, GLUD1, RAD21, KRT18, RPS18, CLIC1, CS, KRT7, EMG1, UBE2NL, UBA1, CBX5, BRD2,
STUB1, SSRP1, TPT1, HDLBP, RNPEP, CNDP2, WASF1, HNRNPU, KRT17, NARS1, H1-10, ABCE1, PRP4K, WDR77, PWP1, CES2, ASNS, IKBKE, LYPLA1, PDAP1, ADD1, EMD, IGF2BP1, FSCN1, PSMA5,
CDC37, CYTH3, AP2M1, PSMC6, NQO1, PGM3, XRCC5, MYBBP1A, ACACA, COX6C, DUSP23, HNRNPK, KIF11, CCNB1, ABCF3, SMAP1, LDHA, DDX47, USP39, WASF2, ALDOC, RANBP1, TINF2, RNH1, UBXN1,
CTSH, EIF2S1, AP2A1, PRMT5, NOMO1, LLGL2, UQCRC2, TCP1, NEK9, DECR1, GNL3, ATP6V1A, GNA13, HSPE1, BRD7, HTR7, NOLC1, TPP1, STAT1, RPL38, CAMK2G, RPS4X, MTHFD2, FEN1, NDUFA9,
VPS28, PLS3, NUP93, CHCHD3, NUDC, MAD1L1, DOCK5, IARS1, HSPG2, TUBGCP4, NUP205, CNNM3, PDHA1, EIF5B, CHEK1, SUCLG2, PTBP2, CYCS, CORO7, ARCN1, RPN1, MMS19, ACTR3, CDK12, XRCC4,
YTHDF2, CDKN2AIP, EIF4G2, ALDH18A1, CRKL, SNX3, RARS1, IRS4, ARHGAP4, LYPLA2, STK10, KRT8, PPP2CB, SYNE1, GOLGA7, KIF5A, CHD7, NFIC, AIFM1, MAP2K7, OGDHL, HIP1R, GSTP1, SNRPB, STK33,
WDR11, IKBIP, RPL13A, AARS1, NCOR1, CARD10, SLC7A5, U2AF2, MCM4, CAPZA2, H2AC19, SARNP, DNAJC13, RPS6KA6, COPS2, MAP2K2, PGAM5, SOX2, HNRNPD, CPSF7, PAFAH1B2, NCSTN, CDK1, ALDH8A1, ALDH3A2,
NRDC, GAR1, NDC80, TKT, MAPK1, THOC2, ETHE1, PDPK1, AFG2B, PCF11, STMN1, THAP1, CPNE1, ETFA, BZW2, USP46, ATP2A2, SLC25A4, SEC24C, DNAJC7, ATAD3C, PTCD3, PSMD2, SDF4, ADK,
UBE2M, KLC4, VPS4B, RPS6KA1, RBBP4, ACTR1A, RAB8A, APRT, AP3D1, KMT2D, TYMS, ATP5F1A, ELMO2, SNW1, MCM6, SRP9, COMT, HSPB1, RPL7A, VAPA, FBXO25, PSMD5, NF1, HNRNPA3, KANK2,
SUMO2, SRSF2, ZBTB7C, PLLP, CYRIB, FIP1L1, LTN1, TMOD2, DNM1L, DYNC1H1, CALCOCO2, IDI1, ARFGEF2, KRT10, DCXR, RPS25, ZW10, SERPINB8, SMARCA2, ERAL1, BCAP31, POLR3D, HEATR3, CSNK1A1, KIF5C,
RHOT1, YWHAG, UBA7, EEF1A1P5, MYO1C, ARF4, ZWILCH, CHD8, NAT10, SRPK1, RPL6, TLN2, FNTA, NACC1, INTS3, KRT19, ARID1A, ZMPSTE24, DNAJA2, PPP2R2D, KRAS, INTS8, ACTR2, ULK1, KPNB1,
SMC2, DARS1, RPLP1, VPS51, RPL12, SEPTIN7, CAPN1, HSP90AA1, PHLPP1, TIMM44, CD2AP, SIK2, SMAP2, ATP2A1, SQSTM1, FIG4, NAA38, RPL35, PSMA6, NACA, MRPS34, BOLA2, PARVB, NTPCR, ATM,
ZNF638, LCP1, MPP2, ANKFY1, FERMT1, NUMA1, SH3BP1, M6PR, LARS1, CYTH2, HNRNPC, DHX9, MX1, MCM5, MRPL19, TPD52L2, NIF3L1, FLOT1, RAP2C, HSP90AA4P, CCT7, AP3B1, KRT14, UBE2Q1, GNA14,
RPL24, CTSD, PSTPIP2, SIPA1, ATP1A4, SUN2, DNAJC9, SNRNP200, IKBKG, NCKAP1, WIZ, DTYMK, PSMB1, PTGES3, PCNT, PSMB3, SMC3, NUDT21, TAF9, SFXN3, RNF2, TKFC, HADHA, PSME3, HSPA12A,
SLC25A22, TRIM28, BAZ1A, GSN, TUBB3, KRT80, LMNB1, ADAP1, CYTH1, NUP160, SNRPA1, AZI2, EEFSEC, RPL10, SAR1B, ACTC1, PELO, PYCR1, HEATR1, GNE, CTSB, SDCBP, SUGT1, PRMT1, PLAA,
GP1BB, PAK4, MET, OTULINL, APOL2, IPO9, SEPTIN2, HNRNPM, APOB, CHMP4B, TRABD, VCL, GPN1, NUP153, RACGAP1, GFPT2, EWSR1, PRRC2C, STAG2, MPP1, EIF2B3, GMPS, SEC23B, YTHDC2, LDHAL6A,
H2BC11, MYL12B, EPS15L1, TSNAX, CSDE1, DCD, MAPK3, PABPN1, STX7, TPI1, SRSF3, SNAPC4, EPB41L3, PHB2, NUP214, PPIH, PLCD3, PRDX6, EIF3K, SLC1A5, VAT1, ACTG2, MTA2, HNRNPAB, TUBA3E,
PUM2, SNAP23, PES1, GTF3C3, GNB3, TAGLN2, RPL22, EIF3G, EHD1, SERPINH1, SUPV3L1, FOXO3, PA2G4, ACIN1, ATAD3A, PABPC1, PDCD10, PSMG1, DOCK2, NR2F2, ANP32A, POLE, RXRB, H1-1, PRPF19,
SNRPE, CDC42, PRKAA1, WNK1, RBM7, TUBA4A, SEC23A, PPIA, EXOSC10, ACSL4, XRN2, RIF1, ATP6V1H, PRKAB1, DDX41, HSD17B10, PLRG1, HSP90AB1, STARD10, EXOC5, RBM10, PSMD1, DDX39A, QKI, NIPSNAP2,
ELAVL1, HP1BP3, AP2S1, RPL11, AP1G2, HNRNPR, RAC1, ACTL6A, CHMP2A, LRRC47, RFC4, CSTF3, RBM17, ZNF281, LRRC59, CLP1, NCAPD2, RPS3A, UBL5, POLD1, POLR3E, MYO1E, OAT, IGHG1, HEBP1,
SMN2, NDUFA2, KCTD9, OGDH, RBM12, S100A8, GAK, S100A2, YES1, RFC2, IGKC, CCT4, CNOT11, RBM39, WDR18, HTATSF1, TPR, BLM, GOLGB1, RPL23, SRRM2, CAPZB, INPP4B, SF3B2, TANK,
HNRNPA0, NAPG, AAK1, UPF2, SF3B4, MYO1B, ALDH1L2, DDX46, SF3A3, RTRAF, NIBAN2, PDLIM7, TPM1, RPL30, KIF27, HNRNPF, SPTLC1, ACAD9, ERLIN1, FUBP3, APOE, MRPS28, NAA15, PHACTR4, ORC3,
KPNA1, PDIA3, PPP1CC, RPL4, MAGED2, FERMT2, PPT1, RPL27, RAP1B, CD9, ITGA5, LBR, GSK3A, MYH11, PSMD3, IQGAP3, SEPTIN9, FASN, KPNA2, TLN1, KTI12, HACL2, TERF1, ACTN3, CKAP5,
STXBP2, PHGDH, NCBP1, RPS12, RBM15, OXSR1, GNB1L, TUFM, LPCAT2, ANPEP, PCK2, EXOSC6, EPRS1, DDX19B, ACAA1, HBG1, SEC31B, SRM, GEMIN6, RPL18, CACYBP, RPL21, UBAP2L, KRT5, ARG1,
HNRNPH1, RAC2, FAR2, LONP1, PDLIM5, PAK1, RAF1, DCTN2, PHLDB1, XPOT, YWHAQ, FLG2, PTER, TUBA1C, EPS15, VAC14, PRKACA, PGM2, CYFIP1, ATXN2L, FN1, SRSF5, GTF3C4, HSDL2, YME1L1,
MAP4, NME4, PRPF6, G6PD, UBE2L3, PARP4, TANC2, SLIRP, KANSL1, NOMO2, H2BC7, ACSS2, ATRX, LRPPRC, CUL2, STXBP5, MARK3, EEF1D, ANXA1, DYNC1LI2, MACROH2A1, TFG, RANBP2, GTF2I, SCAP,
KTN1, SUPT16H, H2AC7, SPR, MAPRE1, CAT, SEC22B, MAP2K3, EIF3I, INTS1, FARSA, ACADVL, TAF12, PUM1, VPS45, HMGB2, GOT1, LGALS1, TP53BP1, CNOT1, PCM1, PSMC4, AKAP8, KRT16, RPL32,
SEPTIN11, SLC2A1, SMARCB1, PTGES2, FAF1, SAR1A, BUB1B, MYLK2, EIF2B5, RPS15, GTPBP1, COG6, TUBG1, NUP107, CLTC, MVB12A, NIP7, GEMIN4, TTK, FLNA, ABAT, COASY, FLNC, TFAM, UBQLN1,
RHOC, WASHC5, RAD50, PTK2B, PPP1CB, DHX8, SLK, HDAC6, TUBB6, SF3B1, KARS1, MYL4, SURF4, DOCK1, CPNE3, TTC9C, MSN, RPL36, PTGS2, HSPA6, ESYT1, CLASP1, ANP32B, FBL, UBE3C,
AIP, APBB1IP, SF3A2, NCAPG, LIMS1, RAP2B, COPB2, SNRPF, HMGA1, NCAPH, AQR, PSMD9, ANAPC7, UBE2N, XPO5, DSC1, RPL18A, ARHGEF1, HAUS5, TNKS, HSPA8, FLOT2, LGALS4, BCL7C, NEDD4,
CUL4B, ACTN2, NUP133, SGTA, NDUFA5, TUBB4A, COPG2, SCAF8, BUB3, LSM3, RPS6KA2, MACF1

Set: PFKP
phosphofructokinase, platelet. The PFKP gene encodes the platelet isoform of phosphofructokinase (PFK) (ATP:D-fructose-6-phosphate-1-phosphotransferase, EC 2.7.1.11). PFK catalyzes the irreversible conversion of fructose-6-phosphate to fructose-1,6-bisphosphate and is a key regulatory enzyme in glycolysis. The PFKP gene, which maps to chromosome 10p, is also expressed in fibroblasts. See also the muscle (PFKM; MIM 610681) and liver (PFKL; MIM 171860) isoforms of phosphofructokinase, which map to chromosomes 12q13 and 21q22, respectively. Vora (1981) [PubMed 6451249] determined that full tetrameric phophofructokinase enzyme expressed in platelets can be composed of subunits P4, P3L, and P2L2.[supplied by OMIM, Mar 2008] (NCBI Entrez Gene Database, 5214)
Link: http://www.ncbi.nlm.nih.gov/gene/5214
